Organism: Homo sapiens
Source: ChEA3 tissue library, lung
Content: genes co-expressed with the factor in samples of this tissue

Co-expressed genes (300):
IZUMO2, ZNF616, C12orf43, ZNF90, TCEAL3, RP11-648O15.1, NUDT17, SPATS2, ELMOD1, RP11-390M11.1, CELP, FAM153CP, ZNF567, DYNLL1P7, ZNF791, SMIM31, RPL21P66, RP11-367G18.2, CTC-425K20.1, RPL21P42, RPL31P12, PPATP1, RP11-90H3.1, RP11-341N2.5, HVCN1,
LRWD1, RPL21P126, GNAI3, NELFA, PTGR2, CTD-2550O8.5, RP11-23E10.4, CTD-2651B20.5, CTRC, RPL34P31, CLIC4P1, MCM8, RP11-203F10.6, BTBD10P1, HACE1, RWDD4P1, LYRM2, CTC-539A10.7, AC073065.3, TIMM23B, RP11-157L3.11, SREK1IP1, TRHDE, ZNF350, CTD-3214H19.12,
RPS15AP11, THAP3, PRDM7, RPL10P5, IZUMO1, RCL1, PDE7B, RP11-1016B18.1, ZNF99, DNAJC16, IRAK1BP1, IPO7P2, MMP24OS, ATF7IP2, PPEF1, OLAH, TRPM1, GRIK4, USP48, NUFIP1P1, MS4A10, AC004953.1, RDH5, ACBD7, HPS1,
TFAP4, AC026248.1, MXD4, RP11-737O24.3, NPM1P27, ZSCAN22, AF111168.1, EIF2AK2, AC093642.5, ZNF876P, SYCE1L, DSTYK, FBXO16, BBIP1, RP1-99E18.2, ZNF219, PIPOX, ZNF684, MTCO1P11, FADS6, FBXO25, RP11-804M7.1, RGS22, EIF1AX, C5AR2,
SEC14L6, RASL10B, CMB9-22P13.1, AC013399.3, ZNF630, UEVLD, INSYN1, FMC1, PBX1, FAM27D1, FAM227B, CYP4F8, RP11-461G12.2, ANKRD11, DBR1, ZDHHC4, ZDHHC24, PIGK, MYH3, GPR82, SLC4A8, FNBP1P1, GEMIN6, SLC52A1, DENND2C,
PRPF4, LRRD1, ATF4P3, GABBR2, ARSG, THOC5, UNC45B, ZNF461, RP11-234A1.1, CFAP184, DAND5, PRSS27, SYT5, FLT3LG, ZNF490, CES4A, FAM229A, TUBB2BP1, GTF2IP7, ZNF850, FAH, ATP5MF, CHST12, RPL21P67, HOGA1,
RFFL, GRIN3B, ZNF8, UBXN11, LRRC2, ZNF814, ZNF716, SETD4, AC129778.2, DNASE1L3, DPH1, CTD-2521M24.4, FKTN, MOV10L1, ZDHHC14, RP11-492M23.2, VHL, ENY2, NPY6RP, INSL4, RNF222, RPL32P3, CFHR1, MRPL47, PLA2G4D,
EBPL, AC013461.1, HSP90AB7P, SVOP, RPL15P3, ARID4A, COL9A1, FHIT, SLC15A1, USP9YP3, ZNF20, RP11-506B6.7, RNF157, CCDC77, RP11-270M14.1, P2RX3, RP5-859M6.1, FLJ42102, ZNF225, TTPA, UBTFL9, IGHVII-28-2, RPAIN, NACC2, PCSK2,
GLB1L3, TARM1, HAP1, RP11-791G16.2, FTLP10, C19orf44, MAP3K13, ACTR3, RPL21P119, CACNG8, RPL21P131, P2RX6, SCNM1, ZNF114, LINS1, PGA3, ADPRS, CATSPER2, SLC2A5, SCIMP, RP11-680E19.1, ZNF200, SLC29A4, GDPD1, CYP1A2,
MYL12A, VWA5B1, TMCC1, AL354828.1, ABRAXAS1, ZNF257, CATSPERG, RP11-820K3.2, GALNT17, VMAC, CLCN2, EXPH5, RFTN2, PKNOX1, KCNJ16, RBM20, SLC35G5, ATAD5, SLC25A30, UNGP1, CEP41, AMD1P4, ZNF526, MPP4, PCDHA5,
SAMD10, ZNF764, SEPTIN14, ACSM2B, NOX4, SIX3, ARSK, MTND6P17, UNC13C, FRMPD1, CIMIP2A, PAAF1, TMEM17, FBXO43, OR10J7P, AL136097.1, ZIM3, RNF19BPX, ABHD18, PPP3CB, ANAPC16, KLK2, PLEKHD1, IREB2, ASPSCR1,
AC008565.1, ZNF714, ZNF674, TADA2A, RP11-111M22.2, RP11-358N4.5, SCN2A, HUNK, RP11-111A24.1, ZCCHC10, PPA2, A1BG, ATP1A4, MRPL48, PXMP4, RP11-294O2.1, FAM43A, CEP68, TECPR1, RAB11AP2, CD200, DMAC2L, XXYAC-YR12DB5.1, IPO5P1, RP11-448N11.3

Transcription factor: RFX4 (regulatory factor X4)
